Organism: Homo sapiens
Source: DSigDB
Evidence: text mining of abstracts

Genes named with it (3):
- CUX1 (cut like homeobox 1): PMID 21319892, 24316347, 20727880, 23142328, 21762686, 22356228
- SLC6A3 (solute carrier family 6 member 3): PMID 20147571, 20005883, 22465203, 20457185, 21762686, 20006648
- TIMM8A (translocase of inner mitochondrial membrane 8A): PMID 20179560, 22943847, 20511038, 20615652, 22560485, 20875723

Compound: Clopoxide chloride
